Organism: Homo sapiens
Source: ChEA3 tissue library, retina
Content: genes co-expressed with the factor in samples of this tissue

Co-expressed genes (300):
STXBP3, APPL1, UFL1, DNAJB14, PPIG, STAM2, THAP5, TSLIG2, CCDC186, CEP70, SENP6, TBCEL, SHOC2, PGGT1B, HCFC2, RNF19A, CEP44, ZNF148, ANKRD13C, PIKFYVE, PTAR1, ARHGAP12, ZDBF2, ZRANB1, ACBD5,
SEC62, UBE2W, SBF2, RAB33B, PHF3, AGGF1, R3HCC1L, CAPN7, GOLGB1, PIK3CA, MICU3, NR1D2, PNPLA8, AFF4, AFTPH, PDCL, KLHDC1, CWF19L2, UBL3, TTC33, IPMK, IFT74, MAN1A2, KBTBD3, CDK13,
UBR3, ZBTB44, KDM4C, ZBTB43, TRPC1, NEK4, FBXL3, CDC40, ZNF25, FIP1L1, LIN7C, TBC1D12, CREBRF, HELQ, JAK2, CROT, ATP11B, ZBTB6, PARG, TRIM23, SERINC1, SMU1, AC026348.1, RSBN1L, NEK1,
RAB28, C2orf69, DENND4C, ZBTB11, FGFR1OP2, RLF, BAG4, BTBD8, RP11-213G2.3, BIVM-ERCC5, AKAP9, ARFGEF1, FAM171B, CLPX, TRIP11, KIF27, RO60, HACE1, MFSD8, RBSN, BBX, ARHGAP5, MAP3K1, XRN1, PDHX,
FSTL5, TNPO1, CCSAP, ZNF654, NKIRAS1, CCDC126, GKAP1, KLHL24, PTPN13, ZMYM5, TXNDC16, PPM1A, FYTTD1, GAPVD1, NLGN1, HOOK1, USP45, GOLGA4, DDX6, DENND4A, JMY, ZCCHC7, IFT88, RBM27, ANKRD26,
DHTKD1, TASOR, SSX2IP, MPP7, DYNC2H1, ARID4B, SGTB, USP12, TOPORS, GCC2, IGSF11, DPP8, CADM2, CLDN12, SP4, SWT1, KAT2B, PPIL4, PRKD3, EPB41L5, ARMC2, TMEM67, IMPG2, RSBN1, CLEC4A,
FBXL17, SEC22C, BLZF1, ARL5A, LNPK, SCAF8, CLCN3, MARCHF1, SLU7, RNF170, PURB, BNIP2, ARB2A, ZBTB34, DMXL1, NAA35, CASP8AP2, ARL6, ATR, LRRIQ1, ANKAR, FSBP, FAM185BP, STRN3, HYCC2,
AZIN1, DENND5B, CSPP1, FBXL5, KRIT1, ATP2B1, BLTP3B, DPY19L1P1, LCA5, ABHD17B, ARFIP1, ZNF518B, PPP4R2, HSPA4L, XIAP, NAPEPLD, POLK, LARP1B, MYNN, SAXO6, HFM1, HECTD1, RALGAPA1, CDC37L1, BMS1P7,
BRD10, SLC30A9, SDE2, BBS9, EML5, ZNF514, PTEN, TRAPPC8, PARGP1, ATP6V1A, RGPD6, CADM1, DCUN1D1, FAM8A1, ANKRD12, PLEKHF2, FBXW11, CCDC7, EXOC8, LMBRD2, RNF11, SUCO, FBXO8, KLHL28, PRPF18,
TTBK2, PPP3R1, ZNF721, CD47, CHD9, SEC24B, MTMR9, AL356053.1, AL513412.1, ASH1L, PDE4D, IFT70A, RNGTT, RASGRF2, BTAF1, ZZZ3, CFAP43, ELF2, PRKAA2, SLC17A5, DNAAF11, RAD54B, RP1, TBL1XR1, AHI1,
MIER3, TAPT1, PIK3R4, TGS1, KDM5B, ANP32E, CPE, ANKRD42, PIWIL4, CTB-127M13.1, CNOT6L, LYST, PCMTD1, MINDY2, FSD1L, CDKL4, PNRC1, SCAF11, PCM1, METTL14, ARID4A, HIPK3, ZNF800, FGD4, NPAT,
ARL13B, UTP23, FBXO34, PTPN4, FBXL4, DNAI7, SCLT1, ZNF252P, CUTC, EVI5, WDR17, TMEM244, CEP350, CERKL, IBTK, RAB3GAP2, SETD3, RP11-206L10.8, EYS, STXBP5, ZNF12, FEM1C, ZNF197, CCDC66, ZDHHC21

Transcription factor: TMF1 (TATA element modulatory factor 1)
